# CADDS ORPHA:369942

Organism: Homo sapiens
Source: Enrichr library Orphanet Augmented 2021
Set type: genes associated with a disease
Resource: http://www.orphadata.org/

Genes (102):
SLC52A2, PGLS, GRN, SCAND1, GFUS, BCKDK, RFXANK, PPP1CA, TWF2, NUCB1, IRAK1, TMEM115, IDH3G, TMUB1, SLC25A1, MPG, LMF2, SCYL1, PGAP6, NAGLU, RAB1B, LYPLA2, MYDGF, TSSC4, AUP1,
JOSD2, ZFPL1, ZNF524, SHARPIN, CHMP1A, CCDC22, GBA1, GPAA1, ARF5, IKBKG, GPR108, MAF1, CPTP, SLC10A3, SNAPC2, SNX17, STX10, FPGS, SLC38A10, RNPEP, MRPL28, DNASE1L1, AURKAIP1, BRMS1, PFN1,
APRT, RAB5C, BCAP31, FBXW5, SLC4A2, SCAMP3, TPRA1, ZDHHC12, GALK1, SLC75A1, APH1A, CHMP6, COASY, G6PD, ABCD1, RBM42, GET3, SDF4, PPP4C, ARF1, FAM174C, SDF2L1, TMED1, DRAP1, LMAN2,
TEN1, RPUSD1, GPX4, GNB2, YIF1B, AGTRAP, TMEM187, SURF4, TEX264, SSR4, ADRM1, CTSD, CORO1B, CDC37, ARHGDIA, YIPF3, AP2S1, SLC39A1, ATP6AP1, TMED9, CFL1, HMG20B, SPNS1, COPE, AGPAT2,
SSNA1, TMEM250
